Organism: Mus musculus
Source: Alliance of Genome Resources curated wild-type expression
Aspect: anatomical structure

Genes expressed here (4):
- Tcf7l2 (transcription factor 7 like 2, T cell specific, HMG box): (TS14, RNA in situ) PMID:12361972
- Fgfr2 (fibroblast growth factor receptor 2): (TS14, RNA in situ) PMID:12361972
- Emx2 (empty spiracles homeobox 2): (TS14, RNA in situ) PMID:12361972
- Chst15 (carbohydrate sulfotransferase 15): (TS14, RNA in situ) PMID:17051481

Structure: future diencephalon roof plate
Identifier: EMAPA:16519
Parent terms: part of future diencephalon
